# tricyclene synthase activity

Organism: Arabidopsis thaliana
Source: Gene Ontology annotations
Aspect: molecular function
Evidence codes: EXP inferred from experiment; IEA electronic annotation

Catalysis of the reaction: geranyl diphosphate(3-) = tricyclene + diphosphoric acid.

Genes annotated directly (1):
- TPS10: enables, EXP PMID:10700382; IEA

Identifier: GO:0102701
Parent terms: is a carbon-oxygen lyase activity, acting on phosphates
